Organism: Homo sapiens
Source: miEAA, GO Annotations indirect mature

microRNAs (45):
hsa-miR-1247-3p, hsa-miR-141-3p, hsa-miR-1827, hsa-miR-200a-3p, hsa-miR-218-2-3p, hsa-miR-219b-3p, hsa-miR-302f, hsa-miR-3160-3p, hsa-miR-3163, hsa-miR-3689d, hsa-miR-369-3p, hsa-miR-374a-5p, hsa-miR-374b-5p, hsa-miR-377-5p, hsa-miR-3929, hsa-miR-4433a-3p, hsa-miR-4478, hsa-miR-4487, hsa-miR-455-3p, hsa-miR-4649-3p, hsa-miR-4695-5p, hsa-miR-4722-5p, hsa-miR-4738-3p, hsa-miR-4768-3p, hsa-miR-485-5p,
hsa-miR-558, hsa-miR-5583-3p, hsa-miR-5692b, hsa-miR-5692c, hsa-miR-584-5p, hsa-miR-6086, hsa-miR-6134, hsa-miR-6499-3p, hsa-miR-6516-5p, hsa-miR-665, hsa-miR-6799-5p, hsa-miR-6808-5p, hsa-miR-6851-5p, hsa-miR-6880-5p, hsa-miR-6884-5p, hsa-miR-6893-5p, hsa-miR-7160-5p, hsa-miR-758-5p, hsa-miR-7847-3p, hsa-miR-940

microRNA set: glucosaminyl-phosphatidylinositol O-acyltransferase activity (GO:0032216)
